Cardiomyopathy, Familial Idiopathic
Homo sapiens, DisGeNET, all sources

UMLS: C1449563
Class: Disease or Syndrome

Score 0.3 or more (50):
LMNA TMPO SLC22A5 ADRB1 DMD TNNT2 TTN MYH7 ACTC1 CTNNB1 TNNI3 NPPB CD36 NKX2-5 EGFR MYH6 NPPA CPT2 PSEN1 RENBP FAS HFE ITGB1 PCCB PSEN2
RAF1 SDHA SOD2 ADRB2 FASLG ATM CSF3 FASN GBE1 GPX1 NR3C2 MMUT PCCA RAC1 SHBG TCF7L2 UCP1 ALMS1 AXIN2 MMACHC WDR12 PNPLA2 CSRNP1 ABRA SIK1

Score 0.1 to 0.3 (22):
- DOT1L (DOT1 like histone lysine methyltransferase)
- MYBPC3 (myosin binding protein C3)
- TUBB (tubulin beta class I)
- HAND2 (heart and neural crest derivatives expressed 2)
- ACTB (actin beta)
- CACNB4 (calcium voltage-gated channel auxiliary subunit beta 4)
- ACE (angiotensin I converting enzyme)
- DES (desmin)
- ERBB2 (erb-b2 receptor tyrosine kinase 2)
- ESR1 (estrogen receptor 1)
- GATA4 (GATA binding protein 4)
- PLN (phospholamban)
- SCN5A (sodium voltage-gated channel alpha subunit 5)
- TGFB1 (transforming growth factor beta 1)
- TNF (tumor necrosis factor)
- TP53 (tumor protein p53)
- TPM1 (tropomyosin 1)
- CSRP3 (cysteine and glycine rich protein 3)
- MGAM (maltase-glucoamylase)
- BAG3 (BAG cochaperone 3)
- HAND2-AS1 (HAND2 antisense RNA 1)
- RBM20 (RNA binding motif protein 20)

Score below 0.1, mostly text-mined (700):
NFE2L2, TNNC1, VEGFA, NLRP3, GABPA, PGR, PIK3CA, HLA-DRB1, AR, GSK3B, HLA-DQA1, HLA-DQB1, IL1B, IL6, MMP9, MUC2, SGCD, TIMP1, SMUG1, TBX20, MARCKSL1, RBM45, BCL2, CASP3, MST1,
PIK3CB, PIK3CD, PIK3CG, REN, SRF, TAFAZZIN, MIR21, AGT, AKT1, CCND1, CASR, CCN2, EDN1, FOXO1, FLNC, GJA1, HIF1A, LGALS3, MMP1, MYC, PTEN, STAT3, VCL, SIRT3, HSPB7,
ACE2, MYPN, CD59, CDH1, CXADR, DSP, EDNRA, EPHB2, FN1, GAPDH, IGF1, IL2RA, IL10, IL17A, ISG20, KIT, NOS3, NOTCH1, PECAM1, PKP2, PRKAA1, PRKAA2, PRKAB1, MAPK1, MAPK3,
ROS1, SLC2A1, SLC2A4, SPP1, SULT1E1, TLR4, VIM, ZBTB17, ADIPOQ, HAND1, POSTN, SIRT1, FGF21, ANKRD1, FOXP3, TNNI3K, CASZ1, FSD1, FSD1L, OBSCN, MIAT, MIR499A, ACTA2, ADM, GRK2,
JAG1, ANGPT1, ANGPT2, BGLAP, VPS51, CALR, CAT, RUNX3, CD68, CDKN2A, CHI3L1, CPT1A, CRYAB, MAPK14, CTH, CTLA4, CTRL, DBT, DNAH8, EDNRB, ENO1, EYA4, MTOR, NRG1, HLA-C,
HRC, DNAJB1, IL1A, IL1RN, CXCL8, ISL1, KDR, LY75, SMAD4, MAOA, MMP2, MMP14, MT-CO2, MYL3, SERPINE1, PDE3A, PON1, PPARA, PPP2CA, PRKD1, PRKG1, MAPK8, PTGS2, PTPRC, RRM2,
CCL2, ST3GAL4, SOD1, SYK, TBX5, THBS1, TIMP2, TIMP3, TM7SF2, HDAC3, APLN, DNAJA3, KL, GDF15, NR1H3, CAP2, NEBL, TXNRD2, PDPN, NUS1P3, LDB3, SYNE1, FOXP1, PDLIM3, CTNNA3,
MYOZ2, CHPT1, MYOCD, FBXO32, NUS1, DNAJB1P1, LRRC10, MIRLET7B, MIRLET7I, MIR214, LMOD2, MIR671, MIR675, MIR208B, ABO, ACACA, ACTN2, ADAM10, PLIN2, ADORA2A, ADRB3, AGTR1, APLNR, AHR, AHSG,
AKT2, AMPD1, ANPEP, SLC25A4, SLC25A5, SLC25A6, ANXA2, NUDT2, APC, APOA1, APOE, KLK3, ARG1, ATF1, ATP2A1, ATP2A2, ALDH7A1, AXL, BCL6, BCL9, BDH1, CEACAM1, BMI1, BMP2, BRCA1,
BRCA2, TSPO, CA8, CA9, CACNA1C, CACNB2, CALM3, CAPN2, CASP1, CAV3, CCND2, CD34, CD40, CD69, CDH5, CDK4, CDKN1B, CFL2, CTSC, CHRM2, CHRM3, ERCC8, CLU, CLIC2, CMD1B,
CNN1, CNR1, COL5A1, COL5A2, COL11A1, COMP, COX4I1, COX8A, CRP, CSH1, CSH2, CST6, CTSB, CTSL, CYBB, CYP1A2, CYP2E1, CYP11B2, CYP19A1, DAG1, ECI1, DECR1, DLG1, DNMT1, DNMT3B,
DNTT, ATN1, DSG2, DUSP1, DUSP5, E2F6, ECE1, ELANE, ELK3, ELN, EMD, EPHB1, EPO, ESRRB, F3, FABP4, FABP3, FANCC, FAT1, FKTN, FGFR1, FHL2, FOXG1, FOS, FRZB,
FUT3, FYB1, GAB1, LRRC32, GATA6, GCH1, GHSR, CBLIF, GCLM, GNAO1, GOT2, GPX3, GSTP1, GTF2H1, HDAC1, HGF, HHEX, HIVEP1, HLA-DPA1, HLA-DPB1, HLA-DQB2, HLA-G, HMOX1, HOXA10, HPRT1,
HSD17B2, HSF1, HSPA4, HSPA9, HSP90AA1, IDH1, IFNB1, IGF1R, IL2, IL4, IL4R, IL7R, CXCR2, IL13, IDO1, IRF1, IRF5, JARID2, KCNJ5, KCNJ8, KCNJ12, KNG1, KRT14, LAG3, LAMP2,
LCN2, LEP, LHCGR, LIPE, LMNB1, LMO7, LOX, LRP6, LTBP2, LUM, TACSTD2, SMAD2, SMAD3, MAS1, MBL2, MDH1, MDM2, MECP2, MEF2A, MEF2C, MAP3K5, MGAT1, KITLG, MICE, MKI67,
MME, MMP3, MMP8, MMP13, MPI, MRC1, MSMB, MT3, MT-CYB, MUC1, MUC4, MUC5AC, MYBPC2, MYLK, NCAM1, NEK2, NFKB1, NODAL, NOTCH4, NPR2, OPA1, OSM, PA2G4, PAX6, PDCD1,
PDE1C, PDE2A, PDK1, SERPINF1, PGM1, PHB1, PIK3R1, PLIN1, POU5F1, PPARG, PPP1R1A, SRGN, PRG2, PRKCD, PRKCE, MAPK7, PTBP1, PTPN11, PXN, RASA1, RASGRF1, RB1, RBP4, RET, TRIM27,
RNASE3, RYR2, S100A1, S100A2, S100A4, S100A6, S100B, SCD, SCN2B, SDC1, SDC4, CXCL12, SDHB, SFRP1, SLC5A1, SLC5A2, SLC6A2, SLC22A3, SNAI2, SMARCA4, SOX2, TRIM21, ADAM17, TCF4, TRBV20OR9-2,
TEAD1, TEK, TFAP2A, TGFB2, TGM2, TIE1, TK2, TMOD1, CLDN5, TNFRSF1A, TNFRSF1B, CRISP2, TWIST1, UCP2, UGT8, VASP, VDAC1, VDR, WNT5A, XIST, XK, YY1, ZYX, CXCR4, PLA2G7,
TFEB, ARHGEF5, NCOA4, FXR1, EOMES, LTBP4, PRSS12, ELP1, TCAP, MKNK1, TNFRSF6B, DLK1, IL18R1, PROM1, SQSTM1, TIMELESS, SOCS3, CCNB2, IL33R, PIWIL1, KLF4, AIM2, RBM39, KMT2B, HDAC4,
BMS1, RB1CC1, MFN2, NR1H4, HDAC6, ABCC9, NAMPT, EBI3, ATP6AP2, TSHZ1, SPRY1, YAP1, SMC2, PDLIM5, MYL12A, KHDRBS1, CELF1, CORIN, NES, PPP1R13L, LILRB1, PPARGC1A, MORF4, KCNQ1OT1, ADAMTS8,
WDHD1, RASSF1, DUSP12, DOLK, VASH1, NLRP1, MMRN1, ATF6, KDM2A, NCOA6, SETD1B, PLEKHM2, ESYT1, NPTXR, SRRM2, DDAH2, DDAH1, DAPK2, NUP62, IL17RA, PRPF6, TNFAIP8, TXN2, ITGB1BP2, HAVCR1,
CACYBP, PDCD4, PCDH17, RBMS3, TOR2A, DLL1, RGCC, DROSHA, NOP53, EFEMP2, DUOX2, NOX4, IL22, INSIG2, CHCHD2, DCTN4, PIPOX, SCARA3, IL17D, SOX18, DGCR8, TRPM7, PIWIL2, PNPO, ASXL2,
STAP2, ERBIN, SULF2, MYDGF, BTNL2, PNO1, ACKR3, JPH2, RHOJ, TRIB3, SUGP1, GATAD1, RHOU, KMT2C, MYOZ1, TRPV4, NIF3L1, PRDM16, NOD2, IFIH1, FKRP, VTCN1, LIN28A, HDAC11, MINDY3,
ADAMTS20, FHOD3, ADAM33, SOX7, TMPRSS13, HOPX, MAK16, SPZ1, KDM2B, COX4I2, LMLN, MYLK3, MTDH, SFXN1, MYL12B, IL17F, RLN3, TPH2, HSPB6, MYOM3, TMEM150A, XIRP2, ACVR1C, DNAJC19, SLCO6A1,
PPARGC1B, GATA5, SERPINA12, ZNF418, IL23R, PLB1, PPM1K, BTNL9, AGR3, XIRP1, DDX53, ADAMTS18, MLKL, PRSS55, RBM24, IL27, NEAT1, SLC35B2, GSTK1, MALAT1, IL31, ARLN, MIRLET7C, MIR106A, MIR106B,
MIR10B, MIR126, MIR132, MIR139, MIR144, MIR146A, MIR155, MIR15B, MIR17, MIR185, MIR186, MIR200B, MIR200C, MIR203A, MIR208A, MIR22, MIR223, MIR23A, MIR25, MIR27A, MIR30C1, MIR30C2, MIR320A, EIF2AK4, MIR133B,
MIR424, MIR451A, MIR497, POU5F1P3, CRNDE, POU5F1P4, MIR551B, MIR636, MIR638, MIR639, MIR646, MIR92B, MIR454, MIR216B, TIMM23, MIR3908, LINC01672, LUCAT1, ADAMTS9-AS2, LY75-CD302, MIR5571, SCHLAP1, MTCO2P12, ORI6, H3P10
